glycine transmembrane transporter activity
Rattus norvegicus, Gene Ontology annotations

Enables the transfer of glycine from one side of a membrane to the other. Glycine is aminoethanoic acid.

Identifier: GO:0015187
Parent terms: is a neutral L-amino acid transmembrane transporter activity; is a carboxylic acid transmembrane transporter activity
Child terms with annotated genes: glycine:sodium symporter activity (6); glycine:proton antiporter activity (1)
Aspect: molecular function
Evidence codes: IBA biological aspect of ancestor; IDA direct assay; IEA electronic annotation; IMP mutant phenotype; ISO sequence orthology; TAS traceable author statement

Genes annotated directly (9):
- Slc32a1 (solute carrier family 32 member 1): enables, TAS PMID:12031963; IMP PMID:19843525; IBA; IEA; 1 more
- Slc6a5 (solute carrier family 6 member 5): enables, IDA PMID:8226790
- Slc6a9 (solute carrier family 6 member 9): enables, IDA (has target end location external side of plasma membrane; has target end location cytoplasmic side of plasma membrane; part of glycine import across plasma membrane) PMID:12091465; TAS PMID:1534013; IEA; ISO
- Slc38a5 (solute carrier family 38, member 5): enables, IDA PMID:11698233; IBA; ISO
- Slc25a38 (solute carrier family 25, member 38): enables, IEA; IBA; ISO
- Slc7a8 (solute carrier family 7 member 8): enables, IEA; ISO
- Slc36a3 (solute carrier family 36, member 3): enables, IBA
- Slc36a1 (solute carrier family 36 member 1): enables, IBA; IEA; ISO
- Slc36a2 (solute carrier family 36 member 2): enables, IDA PMID:12727219; IBA; ISO

Further genes annotated to more specific terms (4):
- Slc6a19 (solute carrier family 6 member 19)
- Slc38a4 (solute carrier family 38, member 4)
- Slc38a1 (solute carrier family 38, member 1)
- Slc38a2 (solute carrier family 38, member 2)
